Organism: Homo sapiens
Source: DisGeNET, all sources
Class: Disease or Syndrome

Score 0.1 to 0.3 (11):
- ATP1A1 (ATPase Na+/K+ transporting subunit alpha 1)
- ATP1B1 (ATPase Na+/K+ transporting subunit beta 1)
- CAT (catalase)
- EDNRB (endothelin receptor type B)
- GJB2 (gap junction protein beta 2)
- KCNJ10 (potassium inwardly rectifying channel subfamily J member 10)
- PTGDS (prostaglandin D2 synthase)
- SLC12A2 (solute carrier family 12 member 2)
- SOD2 (superoxide dismutase 2)
- SLC7A8 (solute carrier family 7 member 8)
- SLITRK6 (SLIT and NTRK like family member 6)

Score below 0.1, mostly text-mined (1):
SPTBN4

Disease: Hearing Loss, Central
UMLS: C0018776
